Organism: Rattus norvegicus
Source: Rat Genome Database disease ontology annotations
Evidence codes: ISO sequence orthology

Genes annotated directly (1):
- Cacna1h (calcium voltage-gated channel subunit alpha1 H): ISO from OMIM; ISO from ClinVar PMID:12891677

Disease: Childhood Absence Epilepsy 6
Identifier: DOID:9001945
Synonyms: ECA6; EIG6
Parent terms: is a childhood absence epilepsy; is a Idiopathic Generalized Epilepsy
